Term: adenocarcinoma cell line
Species: Homo sapiens
Database: TISSUES (Jensen lab), knowledge channel; confidence from 1 to 5
Identifier: BTO:0000167
Parent terms: is a carcinoma cell line
Child terms with annotated genes: pancreatic adenocarcinoma cell line (4); ovary adenocarcinoma cell line (4); gastric adenocarcinoma cell line (15)
Aspect: BrendaTissueOBO

Genes annotated directly: confidence 4, UniProtKB-RC (23):
EMCN, VMA12, CD47, RIPK2, BRI3, PLAAT4, ENTPD4, RAMAC, TACC1, CNPY2, MUC17, UBE2E3, CBLC, TSHR, TP53, LGALS3, RRP7A, PRSS1, NAA15, RARRES2, PQBP1, TMCO1, PPHLN1
